Organism: Caenorhabditis elegans
Source: WormEnrichr library Coexpression Predicted GO Biological Process 2018
Set type: genes predicted for the term from their co-expression with genes already linked to it

Genes (200):
marc-5, pat-2, gcy-22, vab-3, B0198.3, unc-44, exc-7, unc-10, cfi-1, mlk-1, mig-10, unc-33, ckr-2, mrp-1, tub-2, rgs-1, lin-59, rrc-1, dlg-1, mapk-15, nhr-3, gpa-7, unc-36, daf-19, toca-1,
zag-1, tmc-1, cccp-1, mec-1, unc-18, daf-5, qui-1, dop-5, kin-2, kin-29, unc-16, F43B10.1, cdka-1, unc-43, lrk-1, pde-1, bug-1, unc-41, unc-80, tax-6, lin-14, sol-1, dlk-1, gpb-1, dep-1,
F10E7.9, abts-3, clip-1, lgc-39, pry-1, kpc-1, glc-3, bar-1, trk-1, nca-2, jac-1, rbc-1, lin-17, snf-1, tbc-16, ace-2, cdk-14, unc-2, unc-115, ptl-1, gbb-2, sem-4, acy-1, unc-68, syd-2,
cdh-3, egl-15, ZC190.4, F21D12.3, ckk-1, madd-4, unc-9, gar-2, zoo-1, spc-1, frm-3, cha-1, pdfr-1, dop-2, sup-37, pros-1, slo-1, che-3, efn-2, shn-1, che-12, lron-14, apl-1, soc-2, plc-1,
lrch-1, unc-31, fmi-1, gbb-1, grk-2, hlb-1, ncx-4, unc-79, unc-70, egl-30, ldb-1, hlh-30, dgk-1, twk-7, cpna-5, scd-2, deb-1, rbf-1, tag-180, ida-1, mgl-3, feh-1, sad-1, syd-1, egl-44,
daf-3, egl-2, gap-1, unc-82, ubc-17, lrp-2, klc-2, zfh-2, apa-2, daf-4, jmjd-3.1, unc-6, bicd-1, par-1, pde-4, egl-19, unc-7, ddr-1, syg-1, kcc-2, exc-5, cca-1, egl-10, unc-64, olrn-1,
pac-1, aex-3, unc-77, unc-14, lin-2, slo-2, unc-104, atgp-1, nlg-1, gpcp-1, dyn-1, egl-8, syx-2, cmk-1, unc-73, rpm-1, ptp-3, ccb-1, unc-53, gid-2, tpa-1, mgl-2, syg-2, ttx-1, camt-1,
unc-103, stn-1, lad-2, acy-3, M03C11.1, unc-83, gar-3, dyc-1, dre-1, hda-4, dys-1, jph-1, zfp-1, hif-1, Y67D8C.9, plx-2, vab-10, tom-1, twk-39, unc-13, sma-9, madd-2, ceh-48, magi-1, uig-1

Gene set: negative regulation of response to external stimulus (GO:0032102)
